# volume-sensitive chloride channel activity

Organism: Macaca mulatta
Source: Gene Ontology annotations
Aspect: molecular function
Evidence codes: IBA biological aspect of ancestor; IEA electronic annotation

Enables the transmembrane transfer of a chloride ion by a volume-sensitive channel. A volume-sensitive channel is a channel that responds to changes in the volume of a cell.

Genes annotated directly (4):
- TTYH2 (tweety family member 2): enables, IEA; IBA
- TTYH3 (tweety family member 3): enables, IEA; IBA
- TTYH1 (tweety family member 1): enables, IBA; IEA
- CLCN3 (chloride voltage-gated channel 3): enables, IEA

Identifier: GO:0072320
Parent terms: is a volume-sensitive anion channel activity; is a chloride channel activity
